Organism: Xenopus tropicalis
Source: Gene Ontology annotations
Aspect: molecular function
Evidence codes: IBA biological aspect of ancestor; ISS sequence or structural similarity

Genes annotated directly (2):
- rbm24 (RNA binding motif protein 24): enables, ISS
- rnpc3 (RNA binding region (RNP1, RRM) containing 3): enables, IBA

GO term: pre-mRNA intronic binding
Binding to an intronic sequence of a pre-messenger RNA (pre-mRNA).
Identifier: GO:0097157
Synonyms: pre-messenger RNA intronic binding; pre-mRNA intron binding
Parent terms: is a pre-mRNA binding
